Gene set: GOBP_POSITIVE_REGULATION_OF_NEUROBLAST_PROLIFERATION
Species: Mus musculus
Database: MSigDB 2026.2.Mm, GO biological process
Description: positive regulation of neuroblast proliferation
Exact source: GO:0002052

Members (28):
Aspm, Bex1, Ctnnb1, Cx3cl1, Cx3cr1, Dct, Disc1, Dmrta2, Drd2, Foxg1, Fzd3, Gli3, Hif1a, Kdm1a, Mapk8, Notch1, Otp, Pax6, Prl2c2, Shh, Smarcd3, Smo, Sox10, Sox2, Vegfa,
Vegfc, Wdr62, Zfp335
